# mir26ab

Organism: Homo sapiens
Source: Harmonizome dataset GeneRIF Biological Term Annotations
Set type: biological term
Association: gene-biological term associations from literature-supported statements describing functions of genes
Measurement: association by literature curation

Genes (9):
MIR26A1, MIR196A1, HMGA2, MIRLET7A1, MIR26B, MIR16-1, HMGA1, MIR29B1, MIR15A
